Gene set: HIF1A (human)
Species: Homo sapiens
Database: Enrichr library TRANSFAC and JASPAR PWMs
Set type: genes with a predicted binding motif of a transcription factor near the promoter
Resource: http://jaspar.genereg.net/html/DOWNLOAD/

Genes (1586):
MARCHF3, SEPTIN9, A4GNT, ABCC1, ABCC10, ABHD12, ABHD12B, ABHD13, ABRAXAS2, ACAA2, ACAD10, ACBD4, ACIN1, ACOT1, ACOT6, ACP5, ACRBP, ACSM5, ACTN4, ACY3, ACYP1, ADA2, ADAD1, ADAD2, ADAP2,
ADAR, ADCK1, ADCY9, ADO, ADRB3, ADRM1, AFG1L, AGMAT, AGPAT3, AGRP, AHCY, AHSA2P, AIFM2, AIP, AKAP12, AKAP13, ALDH16A1, ALDH2, ALG8, ALOX5AP, ALPI, ALYREF, AMD1, AMIGO1, AMN1,
ANKHD1, ANKHD1-EIF4EBP3, ANKLE1, ANKUB1, ANXA11, AP1B1, AP1M1, AP1S3, AP2A1, AP3M2, AP3S2, APBB1, APBB2, APH1B, APLNR, APLP1, APOC4, APOL2, AQP11, AQP3, AQP7, ARAP1, ARAP2, ARHGAP27, ARHGEF10L,
ARID3A, ARL11, ARL15, ARL5A, ARMC1, ASB16, ASCC1, ASCL3, ASGR2, ASMT, ASPA, ATAD3A, ATCAY, ATG5, ATG7, ATP12A, ATP13A1, ATP13A3, ATP1A1, ATP5F1B, ATP5IF1, ATP5MC1, ATP5MF, ATP5MF-PTCD1, ATP5MGL,
ATP6V0A4, ATP6V1E1, ATXN3, ATXN7L3B, AURKC, AZIN1, B3GALNT2, B3GAT1, B3GNT1, B4GALT7, BABAM1, BACE1, BAG4, BAMBI, BANF1, BANP, BBC3, BBLN, BBS10, BCAT2, BCL2L1, BECN1, BEND7, BEX4, BEX5,
BFSP1, BLOC1S1, BORCS8-MEF2B, BRF1, BRI3BP, BRK1, BSG, BSN, BTBD16, BTBD8, BTN2A2, BTN3A3, C10orf95, C11ORF48, C11orf65, C12orf57, C16orf46, C19orf25, C1orf216, C20orf173, C20orf202, C4orf36, C5AR1, C5AR2, C5orf34,
CAB39, CACNB2, CALB2, CAMK2B, CAND2, CAPN12, CAPS, CAPS2, CAPZB, CARF, CARHSP1, CARM1, CARMIL2, CARS1, CASKIN2, CASS4, CAV2, CBX5, CCAR1, CCDC112, CCDC12, CCDC150, CCDC159, CCDC27, CCDC69,
CCDC74B, CCDC87, CCDC9, CCN4, CCNB1, CCNC, CCNQP1, CCNYL1, CCT2, CCT4, CCT6A, CCT8L2, CCZ1B, CD200, CD209, CD300LG, CD320, CDAN1, CDC23, CDC42EP5, CDK2AP2, CDKN2D, CDR2, CDT1, CEBPA,
CEBPG, CEP112, CEP120, CERS5, CERT1, CES4A, CFAP210, CFAP298, CFAP300, CFAP96, CFLAR, CGAS, CHAF1A, CHFR, CHI3L2, CHKA, CHMP4B, CHST12, CIAO2A, CIB1, CIDEC, CILP2, CIMIP2A, CIMIP6, CIPC,
CLBA1, CLCC1, CLCN6, CLDN10, CLDN11, CLDN9, CLEC17A, CLK2, CLNS1A, CLSPN, CMC2, CMSS1, CMTM7, CNGA1, CNOT1, CNOT6, CNTNAP1, COA7, COASY, COG3, COL26A1, COPE, COPZ1, COQ10B, COQ3,
COQ4, CORO1C, CORO7, CORO7-PAM16, CORT, COX15, COX5A, COX6B1, COX7A1, COX7A2, COX7B, CPA4, CPAP, CPNE1, CPNE5, CPSF4, CRCP, CREB3L3, CREBL2, CRK, CRKL, CRLF3, CRX, CSDE1, CSF3R,
CSKMT, CSRNP2, CST6, CSTF2, CTH, CTNND1, CTNS, CTRL, CTSB, CTSF, CTSV, CUL7, CXCL8, CXCR4, CXXC1, CYB561, CYGB, CYP11A1, CYP11B2, CYP2F1, CYP2W1, D2HGDH, DAND5, DAZAP1, DBNL,
DCAF8L1, DCDC2, DCPS, DCTN5, DCTPP1, DCUN1D2, DDT, DDX39A, DDX39B, DDX4, DDX55, DDX56, DECR2, DEDD2, DEF8, DELE1, DENND6A, DERL1, DGAT1, DGCR8, DGKZ, DHRS4L2, DHX15, DHX34, DHX9,
DIP2B, DLG3, DLGAP4, DMD, DMRTC1B, DNAAF19, DNAAF2, DNAAF4, DNAH12, DNAH5, DNAH9, DNAJA3, DNAJC28, DNAJC5, DOCK8, DOHH, DOLPP1, DORIP1, DPEP1, DPEP3, DPY30, DRC9, DRD1, DRD5, DSN1,
DTX2, DUS3L, DUSP21, DXO, DYDC1, DYNC1I1, DYNLT2B, DZANK1, E4F1, ECM2, EDF1, EDN1, EDRF1, EEF1B2, EFCAB14, EFHD1, EFR3A, EFR3B, EHMT1, EIF1, EIF2B3, EIF2D, EIF3A, EIF3M, EIF4G1,
EIF5, EIF5A, ELAC1, ELK4, ELOC, ELOVL6, ELP3, EMC1, EMC9, EME1, EMG1, EMILIN3, ENDOU, ENO1, ENOPH1, ENOSF1, ENSA, ENTPD8, ENTREP1, EP400, EPB41L1, EPB41L5, EPCAM, EPHX3, EPOR,
EPS15L1, ERAL1, ERGIC1, ERI2, ERMAP, ETFBKMT, ETV3L, EXD2, EXO5, EXOC7, EZH2, F11R, FA2H, FAABTP, FAAP24, FABP6, FAF1, FAHD2B, FAM114A1, FAM13A, FAM153A, FAM153CP, FAM169A, FAM180A, FAM220A,
FAM222B, FAM234A, FAM47B, FAM81B, FANCA, FANCD2, FANCD2OS, FAU, FBF1, FBLN7, FBXL18, FBXL2, FBXL20, FBXO21, FBXO24, FBXO7, FCF1, FCHO1, FCN3, FCRLA, FECH, FGD5, FGFR4, FKBP5, FKBPL,
FLACC1, FLAD1, FLCN, FLJ22184, FLNA, FLNB, FLRT3, FLT3LG, FMR1NB, FOXR1, FOXRED2, FPR2, FRMD8, FSD1L, FTSJ1, FUCA1, FUCA2, FUOM, FURIN, FUT6, FUZ, FXYD4, FYCO1, FYN, FZR1,
GAB1, GABARAPL2, GABRB3, GABRD, GALNT6, GALNT9, GALR2, GAPVD1, GAREM1, GARIN1A, GARIN1B, GARRE1, GARS1, GAS2L3, GATA2, GBP6, GCDH, GCHFR, GCNT1, GCNT2, GDF11, GDF15, GDF3, GDF5, GET4,
GFUS, GGTLC1, GH1, GIGYF2, GIMAP6, GINS1, GINS4, GLB1, GLOD4, GLRA2, GLT1D1, GLT8D1, GLYCTK, GMFG, GMPR2, GNAI2, GNAT1, GNB4, GNB5, GNE, GNG4, GNL1, GOLGA2, GOLGA3, GOLGA6L10,
GOLGA6L9, GOLGA7B, GON7, GP5, GP6, GPATCH2, GPCPD1, GPD1L, GPN3, GPR179, GPR37, GPR55, GPR84, GPS2, GRAMD4, GRB2, GRB7, GRIPAP1, GRN, GSDMA, GSG1, GSPT1, GTF2A2, GTF2F1, GTF2IRD2,
GTF2IRD2B, GTF3C5, GUCA1B, GYS1, GZMM, H1-8, H2AJ, H2BC12, H3-5, H4C13, H4C16, HACL1, HAPLN2, HAS3, HAUS1, HAUS4, HAUS6, HDAC8, HDAC9, HDGFL2, HDHD5, HEATR6, HEPHL1, HEPN1, HHIP,
HINFP, HIP1R, HLA-DQB2, HLTF, HM13, HMBS, HMGCL, HMOX1, HNF1A, HNRNPA1L2, HNRNPD, HNRNPK, HNRNPL, HNRNPR, HNRNPUL1, HOMER2, HOOK2, HOXD1, HP, HPD, HRH4, HSD11B1L, HSD17B12, HSH2D, HSPA5,
HSPA9, HSPD1, HTRA4, HUS1, ICA1L, ICAM2, ICMT, ID2, IDH2, IDH3B, IDI2, IFIT1, IFNGR2, IFT38, IGDCC3, IGSF9, IKZF4, IL12RB1, IL21R, IL34, IL4I1, IL5RA, ILF3, IMMT, IMPA1,
IMPDH1, INA, ING1, ING5, INPP5K, INTS14, IPO5, IPO7, IPPK, IQCE, IRF7, IRGC, ISCA1, ISL2, ITGA7, ITGAD, ITGB2, ITLN2, ITPA, ITPK1, ITPRIPL2, IZUMO4, JADE1, JPT1, JPT2,
JTB, KANK1, KANK2, KANK4, KARS1, KASH5, KAT5, KAT6A, KAT8, KAZN, KCNJ14, KCNMB3, KCTD19, KCTD4, KDM4C, KDM8, KHDC1L, KHDRBS1, KIAA1671, KIF15, KIF21A, KIF24, KIFC1, KIR2DL1, KIR2DS4,
KLHL2, KLHL21, KLHL40, KLHL41, KLK11, KLK15, KLK5, KLRD1, KLRG2, KPNA1, KPNB1, KPTN, KRT18, KRT25, KRTAP13-1, KRTAP5-1, KRTAP5-3, KXD1, L1CAM, L3MBTL4, LACTB2, LAMA3, LARP1, LARS1, LDAF1,
LDHAL6A, LDHB, LDHC, LENEP, LEO1, LEP, LETM2, LGALS7B, LIAT1, LILRA5, LIMK1, LINGO3, LIPH, LMAN2, LMNB1, LOC147646, LOC390595, LOC647589, LOC729991, LPAR6, LRCH4, LRIG2, LRRC19, LRRC27, LRRC31,
LRRC40, LRRC41, LRRC4C, LRRC66, LRRC8A, LSMEM1, LTBP2, LTK, LTN1, LUC7L, LUC7L2, LYPLA1, LYRM4, MAFF, MAGT1, MAMSTR, MAP1LC3A, MAP2K5, MAP3K5, MAP7D2, MAPK1, MAPK14, MAST2, MATCAP2, MATN2,
MATR3, MBD3, MCF2L2, MCFD2, MCM10, MCM2, MCM6, MDM4, MEAF6, MED12, MED16, MED30, MED7, MED8, MEI1, MEIOB, MEIOC, MEPCE, METTL27, METTL5, MFAP1, MFN1, MFSD12, MGAT3, MICU1,
MID1IP1, MIDN, MIGA2, MINDY4, MINK1, MISO1, MISP, MKRN1, MKS1, MMP26, MMP9, MOB1B, MOGS, MON1A, MORC3, MORF4L2, MORN2, MPDZ, MPHOSPH9, MPIG6B, MPL, MPP7, MR1, MRPL17, MRPL35,
MRPL38, MRPL45, MRPL47, MRPL52, MRPL55, MRPS17, MRRF, MRTO4, MSH4, MSL1, MSLN, MT1E, MTDH, MTIF2, MTMR3, MUC1, MVB12A, MVD, MXI1, MYADM, MYBL2, MYH9, MYMK, MYO19, MYOCD,
MYRF, MYSM1, MZF1, N4BP2L2, NAB1, NAIP, NAPA, NARS1, NAT16, NCBP1, NCOA7, NDE1, NDEL1, NDST2, NDUFAF1, NDUFB3, NDUFB4, NDUFS5, NDUFS7, NDUFV3, NECAP2, NEIL2, NEK2, NEK4, NEK6,
NELFCD, NELL2, NEO1, NF1, NF2, NFATC2IP, NFRKB, NGB, NHERF2, NHERF4, NHP2, NIF3L1, NIPA2, NIPAL1, NKRF, NLRP1, NLRP11, NLRP3, NLRP8, NMRK2, NOL10, NOL6, NOP58, NOX5, NPEPPS,
NPPA, NPPB, NPRL3, NPW, NQO1, NR1I3, NR5A1, NRF1, NRTN, NSL1, NSMCE4A, NT5DC3, NTRK2, NUAK2, NUDCD3, NUDT10, NUDT14, NUDT5, NUFIP1, NUGGC, NUMB, NUP58, NUP98, NWD1, NXN,
OAF, OASL, OAZ3, OBP2A, OCLM, ODAD1, ODAD2, OGDH, OIT3, OLA1, OR10H1, OR3A2, OR4K1, OR51D1, OR7A5, OR7D2, OR9Q1, ORAI1, OSBPL11, OSBPL9, OSCAR, OTOA, OTUD4, OXLD1, P2RX5,
PABIR1, PABPC3, PABPC4, PAF1, PAFAH1B3, PAIP1, PALLD, PALM2AKAP2, PAN2, PARP12, PARP15, PARP2, PATL1, PAXIP1, PBOV1, PCBP2, PCDHA9, PCDHGA12, PCF11, PCGF5, PCMT1, PCOLCE, PCSK1, PCSK1N, PCSK4,
PDCD2L, PDE1B, PDF, PDS5A, PEMT, PEX11G, PFKM, PFN3, PGAM5, PGS1, PHB2, PHETA2, PHF11, PHF21B, PIAS2, PIGB, PIGG, PIK3AP1, PIK3C2A, PIK3C2B, PIK3C3, PIK3R5, PIP4K2B, PIP5K1A, PIP5K1C,
PIP5KL1, PIPOX, PITPNA, PITX3, PKD1L1, PKHD1L1, PKMYT1, PKN1, PLA2G10, PLA2G5, PLAC8L1, PLCB4, PLEKHG6, PLEKHG7, PLLP, PLOD2, PLP2, PLRG1, PLTP, PMS2, PNKP, PNOC, PNPT1, POC1A, POC5,
POLE2, POLL, POLR1C, POLR2B, POLR2E, POLR2G, POLR3A, POLR3K, POMK, POMT1, POP5, POT1, PPA1, PPCDC, PPCS, PPM1A, PPM1G, PPM1M, PPP1R27, PPP1R35, PPP3CC, PPP5C, PPP6R3, PRAME, PRDX3,
PRELID2, PRELID3A, PRG3, PRIM2, PRM2, PRMT6, PROSER1, PRP4K, PRPF3, PRPS1, PRR11, PRR5, PRRC2B, PRRC2C, PRSS21, PRSS27, PRSS57, PRSS8, PSAP, PSD4, PSEN1, PSKH1, PSMA5, PSMB10, PSMB5,
PSMB7, PSMC3, PSMD1, PSMD2, PSME1, PSME4, PSORS1C2, PSRC1, PTEN, PTPDC1, PTPMT1, PTPN23, PTPRA, PTPRH, PTPRN, PTPRS, PVR, PXMP2, PXMP4, PYCR1, PYCR2, PYGM, QARS, R3HDM1, RAB11B,
RAB13, RAB22A, RAB24, RAB25, RAB37, RAB3GAP1, RABEPK, RAC1, RAD51, RAD51B, RAD54B, RANGAP1, RAPGEF1, RAPGEF4, RASA4, RASGRP3, RASGRP4, RBAK-RBAKDN, RBBP4, RBCK1, RBL1, RBL2, RBM28, RBM4, RBM43,
RBM45, RBP1, RBP7, RBPJ, RBSN, RCN3, RDH12, REC8, REPS2, REX1BD, RFC4, RFESD, RFFL, RFX1, RFX5, RGL2, RGL3, RHBDD2, RHEB, RHEBL1, RHOV, RHOXF2B, RIPOR1, RMND5B, RNASEH2A,
RNASEH2B, RNF113B, RNF114, RNF115, RNF126, RNF19A, RNF34, RNF41, ROS1, RPL10, RPL13, RPL17, RPL17-C18orf32, RPL24, RPL29, RPL3, RPL31, RPL39, RPL4, RPN1, RPN2, RPP25, RPP38, RPP38-DT, RPRD1A,
RPS10, RPS10-NUDT3, RPS11, RPS13, RPS15, RPS15A, RPS19BP1, RPS23, RPS26, RPS3, RPS4X, RPS4Y1, RPS6, RPS6KA1, RPSA, RRN3, RRP1, RRP7A, RS1, RSAD1, RUVBL1, RYR1, SACK1G, SACS, SAMD7,
SAMSN1, SAR1B, SAT1, SCAMP1, SCCPDH, SCGB1D1, SCN1B, SCRN2, SDHB, SDR39U1, SEC14L1, SEC14L4, SEC22B, SEC24D, SEC31B, SEC61B, SEPTIN4, SERINC5, SERPINB2, SERPINE1, SERPING1, SERTAD1, SF3A3, SGF29, SH2B1,
SH2D2A, SH2D3C, SH3KBP1, SH3RF2, SHBG, SHCBP1L, SHISA5, SHMT2, SHPK, SHPRH, SHROOM1, SIDT2, SIKE1, SKIC3, SKP1, SLC12A6, SLC13A5, SLC15A2, SLC16A1, SLC16A11, SLC16A3, SLC18B1, SLC22A12, SLC22A16, SLC25A12,
SLC25A17, SLC25A19, SLC25A3, SLC25A6, SLC26A1, SLC29A2, SLC2A3, SLC30A5, SLC35E1, SLC36A1, SLC37A4, SLC38A10, SLC45A3, SLC48A1, SLC4A5, SLC6A16, SLC7A7, SLC7A8, SLC8B1, SLC9A1, SLCO2B1, SLFN12, SLK, SMARCA4, SMARCB1,
SMCO4, SMG1, SMG6, SMIM19, SMIM8, SMURF1, SMYD2, SMYD4, SNAPC2, SNHG32, SNRNP35, SNRNP70, SNRPC, SNRPD1, SNRPE, SNRPG, SNRPN, SNURF, SNX1, SNX10, SNX22, SNX24, SNX29, SNX3, SNX4,
SOCS6, SOWAHA, SOX13, SP1, SPATA21, SPATA22, SPATA25, SPDYE1, SPECC1L, SPG11, SPPL2C, SPPL3, SPRED2, SPRYD7, SPTBN2, SRGAP1, SRI, SRP68, SRPK2, SRRM1, SRRT, SRSF1, SRSF5, SRSF7, SS18L2,
SSMEM1, SSU72, ST6GAL2, ST8SIA5, STAG3L1, STAG3L2, STAG3L3, STAR, STAU1, STEEP1, STIL, STING1, STK39, STON1-GTF2A1L, STOX1, STRA6, STRADA, STX1A, SUCLA2, SUGP2, SULF2, SULT1A3, SULT1A4, SUMO1, SUMO2,
SUN1, SURF6, SWSAP1, SYNE1, SYNM, SYS1, SZRD1, TAC3, TACC2, TAF1, TAF13, TAF1B, TAF5, TAOK1, TARDBP, TATDN2, TATDN3, TAX1BP3, TBCC, TCAF2, TCEA1, TCEA2, TCF23, TCF25, TCTN2,
TEAD2, TEDC2, TENT5B, TEX35, TFRC, TGFB1I1, TGIF1, THEMIS2, THNSL2, TIAM2, TIFA, TIMM17A, TIMM22, TKTL1, TLCD1, TLE2, TLK1, TM6SF1, TMBIM4, TMCC1, TMED2, TMEM101, TMEM121B, TMEM150A, TMEM161A,
TMEM184C, TMEM192, TMEM201, TMEM221, TMEM231, TMEM232, TMEM235, TMEM63A, TMEM70, TMEM91, TMEM9B, TMPPE, TNFRSF17, TNFRSF18, TNFRSF1B, TOMM20, TONSL, TOR2A, TPD52, TPGS1, TPMT, TPST1, TRAF1, TRAP1, TRIM26,
TRIM52, TRIM6, TRIM6-TRIM34, TRIM61, TRIM7, TRIR, TRMU, TRNAU1AP, TROAP, TRPC4AP, TRPT1, TSACC, TSC2, TSC22D4, TSGA10IP, TSHR, TSKS, TSPO, TSSK4, TSSK6, TTC13, TTC22, TTC27, TTI2, TTLL13,
TUBA1C, TUFT1, TULP2, TWIST1, TXLNB, TXLNG, TXNL1, TXNRD1, TYK2, TYSND1, UBE2D2, UBE2O, UBE2V1, UBE2Z, UBE3D, UBE4B, UBXN1, UBXN2B, UBXN6, UBXN7, UBXN8, UCKL1, UCP3, UGT3A1, UGT3A2,
UHRF2, ULK2, UNC13B, UNKL, UPF3A, UPK3B, UQCC1, UQCC3, UQCRC1, UQCRHL, USH1C, USHBP1, USP16, USP2, USP29, USP42, USP48, USP6NL, UTP14A, UTP3, UVSSA, UXT, VAT1, VAV3, VDAC3,
VEGFA, VGLL3, VKORC1, VMA22, VMO1, VMP1, VPREB1, VPS37B, VPS37D, VPS4B, VPS53, VRK3, VSIG10, VTI1B, VWCE, VWF, WBP2, WDR13, WDR17, WDR43, WDR45, WDR59, WDR74, WDR88, WDR91,
WHAMM, WIPI2, WNT16, WRAP53, WRNIP1, WWP2, XBP1, XRN2, YAF2, YJU2, YME1L1, YTHDC1, YY1AP1, ZBTB3, ZBTB32, ZBTB8A, ZC3HC1, ZCCHC13, ZCCHC3, ZCCHC4, ZCCHC7, ZDHHC1, ZDHHC17, ZDHHC18, ZDHHC3,
ZDHHC4, ZER1, ZFAND2A, ZFAT, ZFYVE1, ZFYVE21, ZG16, ZHX3, ZKSCAN5, ZMYND19, ZNF107, ZNF114, ZNF146, ZNF157, ZNF16, ZNF174, ZNF184, ZNF207, ZNF212, ZNF224, ZNF227, ZNF239, ZNF253, ZNF257, ZNF260,
ZNF264, ZNF285, ZNF37A, ZNF395, ZNF408, ZNF451, ZNF461, ZNF493, ZNF500, ZNF501, ZNF512B, ZNF517, ZNF555, ZNF560, ZNF586, ZNF605, ZNF611, ZNF615, ZNF619, ZNF625, ZNF627, ZNF667, ZNF689, ZNF697, ZNF740,
ZNF750, ZNF784, ZNF799, ZNF83, ZNF841, ZNF92, ZNHIT2, ZSCAN30, ZSCAN32, ZSWIM1, ZUP1
